Organism: Danio rerio
Source: FishEnrichr library WikiPathways 2018
Set type: genes taking part in a curated pathway

Genes (29):
- pak1 (p21 protein (Cdc42/Rac)-activated kinase 1)
- rapgef1a (Rap guanine nucleotide exchange factor (GEF) 1a)
- mapk8a (mitogen-activated protein kinase 8a)
- crk (CRK proto-oncogene, adaptor protein)
- ptk2ab (protein tyrosine kinase 2ab)
- raf1a (Raf-1 proto-oncogene, serine/threonine kinase a)
- crkl (CRK like proto-oncogene, adaptor protein)
- mapk1 (mitogen-activated protein kinase 1)
- map2k1 (mitogen-activated protein kinase kinase 1)
- map2k2b (mitogen-activated protein kinase kinase 2b)
- pxna (paxillin a)
- pik3ca (phosphatidylinositol-4,5-bisphosphate 3-kinase, catalytic subunit alpha)
- hrasa (HRas proto-oncogene, GTPase a)
- jun (Jun proto-oncogene, AP-1 transcription factor subunit)
- ptenb (phosphatase and tensin homolog B)
- stat3 (signal transducer and activator of transcription 3 (acute-phase response factor))
- hgfa (hepatocyte growth factor a)
- rap1aa (RAP1A, member of RAS oncogene family a)
- gab1 (GRB2 associated binding protein 1)
- mapk3 (mitogen-activated protein kinase 3)
- elk1 (ETS transcription factor ELK1)
- fosab (Fos proto-oncogene, AP-1 transcription factor subunit b)
- src (SRC proto-oncogene, non-receptor tyrosine kinase)
- ptpn11a (protein tyrosine phosphatase non-receptor type 11a)
- ptk2bb (protein tyrosine kinase 2 beta, b)
- grb2b (growth factor receptor bound protein 2b)
- rap1b (RAP1B, member of RAS oncogene family)
- itga1 (integrin subunit alpha 1)
- rasa1a (RAS p21 protein activator (GTPase activating protein) 1a)

Set: Signaling of Hepatocyte Growth Factor Receptor WP444
